Organism: Homo sapiens
Source: Enrichr library GeDiPNet 2023
Set type: genes associated with a disease
Resource: http://gedipnet.bicnirrh.res.in/

Genes (10):
- POMP (proteasome maturation protein)
- AGPAT1 (1-acylglycerol-3-phosphate O-acyltransferase 1)
- TBC1D21 (TBC1 domain family member 21)
- PML (PML nuclear body scaffold)
- LOXL1-AS1 (LOXL1 antisense RNA 1)
- LOXL1 (lysyl oxidase like 1)
- CACNA1A (calcium voltage-gated channel subunit alpha1 A)
- TLCD5 (TLC domain containing 5)
- LTBP2 (latent transforming growth factor beta binding protein 2)
- RBMS3 (RNA binding motif single stranded interacting protein 3)

Gene set: Exfoliation Syndrome
